Organism: Homo sapiens
Source: DisGeNET, all sources
Class: Disease or Syndrome

Score below 0.1, mostly text-mined (8):
JAK2, STAT3, BCL2, IL6, PIK3CA, PIK3CB, PIK3CD, PIK3CG

Disease: Plasma cell mastitis
UMLS: C0032109
